# CBC581 (KDM5C)

Organism: Homo sapiens
Source: Harmonizome dataset NURSA Protein Complexes
Set type: protein complex
Association: protein-protein complex associations by identification of protein in complex recovered using IP-MS
Measurement: protein complex by immuno-precipitation followed by mass spectrometry

Genes (107):
- ACTBL2 (actin beta like 2)
- ACTG2 (actin gamma 2, smooth muscle)
- ACTL6A (actin like 6A)
- ADCY2 (adenylate cyclase 2)
- AGO3 (argonaute RISC catalytic component 3)
- ATR (ATR checkpoint kinase)
- BASP1 (brain abundant membrane attached signal protein 1)
- BHLHA15 (basic helix-loop-helix family member a15)
- CCT4 (chaperonin containing TCP1 subunit 4)
- CEP290 (centrosomal protein 290)
- DCD (dermcidin)
- DDX17 (DEAD-box helicase 17)
- DDX5 (DEAD-box helicase 5)
- DDX52 (DExD-box helicase 52)
- DHRS11 (dehydrogenase/reductase 11)
- DKC1 (dyskerin pseudouridine synthase 1)
- DMAP1 (DNA methyltransferase 1 associated protein 1)
- DSG1 (desmoglein 1)
- DSP (desmoplakin)
- EEF1A1 (eukaryotic translation elongation factor 1 alpha 1)
- EEF1A2 (eukaryotic translation elongation factor 1 alpha 2)
- EEF1G (eukaryotic translation elongation factor 1 gamma)
- EIF4A1 (eukaryotic translation initiation factor 4A1)
- EIF4A2 (eukaryotic translation initiation factor 4A2)
- EIF4A3 (eukaryotic translation initiation factor 4A3)
- ELOB (elongin B)
- ELOC (elongin C)
- G3BP1 (G3BP stress granule assembly factor 1)
- GTF2I (general transcription factor IIi)
- H2AC7 (H2A clustered histone 7)
- HIVEP1 (HIVEP zinc finger 1)
- HNRNPA1 (heterogeneous nuclear ribonucleoprotein A1)
- HNRNPK (heterogeneous nuclear ribonucleoprotein K)
- HSP90AA1 (heat shock protein 90 alpha family class A member 1)
- HSP90AB1 (heat shock protein 90 alpha family class B member 1)
- HSPA1B (heat shock protein family A (Hsp70) member 1B)
- HSPA1L (heat shock protein family A (Hsp70) member 1 like)
- HSPA2 (heat shock protein family A (Hsp70) member 2)
- HSPA5 (heat shock protein family A (Hsp70) member 5)
- HSPA6 (heat shock protein family A (Hsp70) member 6)
- HSPA8 (heat shock protein family A (Hsp70) member 8)
- HSPB1 (heat shock protein family B (small) member 1)
- KHDRBS1 (KH RNA binding domain containing, signal transduction associated 1)
- KHSRP (KH-type splicing regulatory protein)
- KPNA2 (karyopherin subunit alpha 2)
- LDB2 (LIM domain binding 2)
- LILRB2 (leukocyte immunoglobulin like receptor B2)
- LMNA (lamin A/C)
- LOC100131490
- LYST (lysosomal trafficking regulator)
- LZTS2 (leucine zipper tumor suppressor 2)
- MATR3 (matrin 3)
- MDC1 (mediator of DNA damage checkpoint 1)
- MKI67 (marker of proliferation Ki-67)
- MUC16 (mucin 16, cell surface associated)
- NAT10 (N-acetyltransferase 10)
- NDRG1 (N-myc downstream regulated 1)
- NHP2 (NHP2 ribonucleoprotein)
- NOLC1 (nucleolar and coiled-body phosphoprotein 1)
- NOP10 (NOP10 ribonucleoprotein)
- NUMA1 (nuclear mitotic apparatus protein 1)
- P3H3 (prolyl 3-hydroxylase 3)
- PARP1 (poly(ADP-ribose) polymerase 1)
- PBRM1 (polybromo 1)
- PCBP2 (poly(rC) binding protein 2)
- PCBP3 (poly(rC) binding protein 3)
- PCMT1 (protein-L-isoaspartate (D-aspartate) O-methyltransferase)
- PEBP1 (phosphatidylethanolamine binding protein 1)
- PLIN3 (perilipin 3)
- POLDIP3 (DNA polymerase delta interacting protein 3)
- POLR1A (RNA polymerase I subunit A)
- POLR2E (RNA polymerase II, I and III subunit E)
- PTMA (prothymosin alpha)
- RACGAP1 (Rac GTPase activating protein 1)
- RBM25 (RNA binding motif protein 25)
- RBMX (RNA binding motif protein X-linked)
- RCOR1 (REST corepressor 1)
- RFC4 (replication factor C subunit 4)
- RIF1 (replication timing regulatory factor 1)
- RPRD2 (regulation of nuclear pre-mRNA domain containing 2)
- RUVBL1 (RuvB like AAA ATPase 1)
- RUVBL2 (RuvB like AAA ATPase 2)
- SEPTIN2 (septin 2)
- SIPA1L3 (signal induced proliferation associated 1 like 3)
- SOD1 (superoxide dismutase 1)
- SPTAN1 (spectrin alpha, non-erythrocytic 1)
- SREK1 (splicing regulatory glutamic acid and lysine rich protein 1)
- STAT1 (signal transducer and activator of transcription 1)
- TARDBP (TAR DNA binding protein)
- TBL3 (transducin beta like 3)
- TCOF1 (treacle ribosome biogenesis factor 1)
- TOP1 (DNA topoisomerase I)
- TOP2A (DNA topoisomerase II alpha)
- TPR (translocated promoter region, nuclear basket protein)
- TRAPPC5 (trafficking protein particle complex subunit 5)
- TUBA1C (tubulin alpha 1c)
- TUBA3E (tubulin alpha 3e)
- TUBB (tubulin beta class I)
- TUBB2A (tubulin beta 2A class IIa)
- TUBB4B (tubulin beta 4B class IVb)
- UBA52 (ubiquitin A-52 residue ribosomal protein fusion product 1)
- UGT1A4 (UDP glucuronosyltransferase family 1 member A4)
- UPF2 (UPF2 regulator of nonsense mediated mRNA decay)
- VASP (vasodilator stimulated phosphoprotein)
- VWA5B1 (von Willebrand factor A domain containing 5B1)
- WRNIP1 (WRN helicase interacting protein 1)
- XPO1 (exportin 1)
